GO term: cellular response to calcium ion
Species: Candida albicans SC5314
Database: Gene Ontology annotations
Description: Any process that results in a change in state or activity of a cell (in terms of movement, secretion, enzyme production, gene expression, etc.) as a result of a calcium ion stimulus.
Identifier: GO:0071277
Synonyms: cellular response to Ca2+ ion
Parent terms: is a response to calcium ion; is a cellular response to metal ion
Aspect: biological process
Evidence codes: IEA electronic annotation; IMP mutant phenotype

Genes annotated directly (4):
- PHR1 (Phr1p): acts upstream of or within, IMP PMID:37723578
- CMP1 (calcineurin catalytic subunit A): acts upstream of or within, IEA
- CRZ1 (DNA-binding transcription factor): acts upstream of or within, IMP PMID:37723578
- CMK2 (calmodulin-dependent protein kinase): acts upstream of or within, IEA
